Organism: Mus musculus
Source: Rat Genome Database disease ontology annotations (part 2 of 2)
Evidence codes: IMP mutant phenotype; ISO sequence orthology

Genes annotated directly, continued:
- Mtm1: ISO from ClinVar PMID:25741868
- Mtor: ISO from ClinVar PMID:23636326
- Mybpc1: ISO from ClinVar PMID:25741868
- Mycbp2 (MYC binding protein 2, E3 ubiquitin protein ligase): ISO from ClinVar PMID:25741868
- Mycn: ISO from ClinVar PMID:25741868
- Myh3: ISO from ClinVar PMID:25741868
- Myh6: ISO from ClinVar PMID:25741868
- Myh7: ISO from ClinVar PMID:10862102
- Myh9: ISO from ClinVar PMID:25741868
- Mymk (myomaker, myoblast fusion factor): ISO from ClinVar PMID:25741868
- Myo15a: ISO from ClinVar PMID:24033266
- Myo18b: ISO from ClinVar PMID:25741868
- Myo7a: ISO from ClinVar PMID:25741868
- Mypn (myopalladin): ISO from ClinVar PMID:25741868
- Myt1l: ISO from ClinVar PMID:25741868
- Naa10: ISO from ClinVar PMID:25099252
- Naa15: ISO from ClinVar PMID:25741868
- Nalcn (sodium leak channel, non-selective): ISO from ClinVar PMID:23749988; ISO from ClinVar PMID:25683120
- Nars2: ISO from ClinVar PMID:25741868
- Nav2: ISO from ClinVar PMID:25741868
- Naxd: ISO from ClinVar PMID:25741868
- Nbea: ISO from ClinVar PMID:25741868
- Ndufa10: ISO from ClinVar PMID:25741868
- Ndufaf7: ISO from ClinVar PMID:25741868
- Ndufs1: ISO from ClinVar PMID:11349233
- Ndufs4: ISO from ClinVar PMID:28492532
- Ndufv1: ISO from ClinVar PMID:10080174; ISO from ClinVar PMID:23631824
- Neb: ISO from ClinVar PMID:25741868
- Nedd4l: ISO from ClinVar PMID:25741868
- Nek1: ISO from ClinVar PMID:25741868
- Nexmif: ISO from ClinVar PMID:25741868
- Nf1: ISO from ClinVar PMID:10336779
- Nfia: ISO from ClinVar PMID:25741868
- Nfix: ISO from ClinVar PMID:25741868
- Ngly1: ISO from ClinVar PMID:16199547
- Nipbl: ISO from ClinVar PMID:15146185
- Nono: ISO from ClinVar PMID:25741868
- Notch1: ISO from ClinVar PMID:18593716
- Nras: ISO from ClinVar PMID:25741868
- Nrxn1: ISO from ClinVar PMID:25741868
- Nrxn2 (neurexin II): ISO from ClinVar PMID:25741868
- Nsd1: ISO from ClinVar PMID:18414213
- Nsd2: ISO from ClinVar PMID:25741868
- Ntrk1: ISO from ClinVar PMID:10982191
- Nubpl: ISO from ClinVar; ISO from ClinVar PMID:25741868
- Nus1: ISO from ClinVar PMID:25741868
- Obsl1 (obscurin-like 1): ISO from ClinVar PMID:25741868
- Oca2: ISO from ClinVar PMID:25741868
- Ocrl: ISO from ClinVar PMID:21031565
- Odad3: ISO from ClinVar PMID:25192045
- Ogt: ISO from ClinVar PMID:12724313
- Opa3: ISO from ClinVar PMID:25741868
- Ophn1: ISO from ClinVar PMID:25741868
- Orc1 (origin recognition complex, subunit 1): ISO from ClinVar PMID:25741868
- Osgep: ISO from ClinVar PMID:25741868
- Otog: ISO from ClinVar PMID:25741868
- Oxct1: ISO from ClinVar PMID:25741868
- Pacs1: ISO from ClinVar PMID:28492532
- Padi3: ISO from ClinVar PMID:25741868
- Pafah1b1: ISO from ClinVar PMID:10441340
- Pah: ISO from ClinVar PMID:10394930; ISO from ClinVar PMID:10479481
- Pak1: ISO from ClinVar PMID:25741868
- Pak3: ISO from ClinVar PMID:25741868
- Pcdh19: ISO from ClinVar PMID:21053371
- Pcgf2: ISO from ClinVar PMID:25533962
- Pclo: ISO from ClinVar PMID:25741868
- Pdcd10: ISO from ClinVar PMID:15543491
- Pde6a: ISO from ClinVar PMID:22128245
- Pdha1: ISO from ClinVar PMID:10679936
- Pdhx: ISO from ClinVar PMID:28492532
- Pepd: ISO from ClinVar PMID:12384772; ISO from ClinVar PMID:28492532
- Pex10 (peroxisomal biogenesis factor 10): ISO from ClinVar PMID:25741868
- Pex2: ISO from ClinVar PMID:10528859
- Pex6: ISO from ClinVar PMID:15542397
- Pgap1 (post-GPI attachment to proteins 1): ISO from ClinVar PMID:25741868
- Pgap2: ISO from ClinVar PMID:25741868
- Pgk1: ISO from ClinVar PMID:25741868
- Pgm1: ISO from ClinVar PMID:19625727
- Phactr1: ISO from ClinVar PMID:25741868
- Phip: ISO from ClinVar PMID:16199547
- Phka2: ISO from ClinVar PMID:10330341
- Piezo2: ISO from ClinVar PMID:25741868
- Pigb: ISO from ClinVar PMID:25741868
- Pign: ISO from ClinVar PMID:17576681
- Pigo: ISO from ClinVar PMID:22683086
- Pigt: ISO from ClinVar PMID:24906948
- Pik3ca: ISO from ClinVar PMID:22729224
- Pik3r2: ISO from ClinVar PMID:28492532
- Pitrm1: ISO from ClinVar PMID:25741868
- Pitx2 (paired-like homeodomain transcription factor 2): ISO from ClinVar PMID:28492532
- Pkhd1: ISO from ClinVar PMID:25741868
- Pla2g6: ISO from ClinVar PMID:18414213
- Plec (plectin): ISO from ClinVar PMID:25741868
- Plekhg5: ISO from ClinVar PMID:25741868
- Plod1: ISO from ClinVar PMID:10874315
- Pmm2: ISO from ClinVar PMID:10386614
- Pmp22: ISO from ClinVar PMID:10399754
- Pnkp (polynucleotide kinase 3'- phosphatase): ISO from ClinVar PMID:10446192
- Pnpla1: ISO from ClinVar PMID:25741868
- Pnpo: ISO from ClinVar PMID:28492532
- Pnpt1: ISO from ClinVar PMID:11080643; ISO from ClinVar PMID:24088041
- Poglut1: ISO from ClinVar PMID:28492532
- Pogz (pogo transposable element with ZNF domain): ISO from ClinVar PMID:25741868
- Polg: ISO from ClinVar PMID:11555352
- Polr3a: ISO from ClinVar PMID:25741868
- Polr3b: ISO from ClinVar PMID:25741868
- Polr3h: ISO from ClinVar PMID:25741868
- Pomt2: ISO from ClinVar PMID:28492532
- Pou3f3: ISO from ClinVar PMID:31303265
- Ppfia3: ISO from ClinVar PMID:25741868
- Ppm1d: ISO from ClinVar PMID:25741868
- Ppp1cb: ISO from ClinVar PMID:25741868
- Ppp2r1a: ISO from ClinVar PMID:25741868
- Ppp2r5c: ISO from ClinVar PMID:25741868
- Ppp2r5d: ISO from ClinVar PMID:25533962; ISO from ClinVar PMID:25741868
- Pprc1: ISO from ClinVar PMID:25741868
- Ppt1: ISO from ClinVar PMID:10191107
- Prickle1 (prickle planar cell polarity protein 1): ISO from ClinVar PMID:25741868
- Prickle2: ISO from ClinVar PMID:25741868
- Prkacb: ISO from ClinVar PMID:25741868
- Prkar1a (protein kinase, cAMP dependent regulatory, type I, alpha): ISO from ClinVar PMID:21651393
- Prkcz: ISO from ClinVar PMID:25741868
- Prkn: ISO from ClinVar PMID:19404257
- Prmt7: ISO from ClinVar PMID:16199547
- Prune1: ISO from ClinVar PMID:25741868
- Psmb9: ISO from ClinVar PMID:25741868
- Psmc5: ISO from ClinVar PMID:25741868
- Psmd12: ISO from ClinVar PMID:25741868
- Ptch1: ISO from ClinVar PMID:16301862
- Pten: ISO from ClinVar PMID:10555148
- Ptpn11: ISO from ClinVar PMID:11992261
- Pts: ISO from ClinVar PMID:10585341
- Puf60: ISO from ClinVar PMID:25741868
- Pura: ISO from ClinVar PMID:25439098
- Pus7 (pseudouridylate synthase 7): ISO from ClinVar PMID:25741868
- Pycr1: ISO from ClinVar PMID:19648921
- Pyroxd1: ISO from ClinVar PMID:28492532
- Qars1: ISO from ClinVar PMID:24656866
- Qrich1: ISO from ClinVar PMID:25741868
- Rab39b: ISO from ClinVar PMID:25741868
- Rab5b: ISO from ClinVar PMID:25741868
- Rab5c: ISO from ClinVar PMID:25741868
- Rac1: ISO from ClinVar PMID:25741868
- Rac3: ISO from ClinVar PMID:25741868
- Rad51: ISO from ClinVar PMID:25741868
- Raf1: ISO from ClinVar PMID:25741868
- Rai1: ISO from ClinVar PMID:24715852; ISO from ClinVar PMID:25741868
- Recql4: ISO from ClinVar PMID:12734318
- Ret: ISO from ClinVar; ISO from ClinVar PMID:15844786
- Rfx3: ISO from ClinVar PMID:25741868
- Rmnd1: ISO from ClinVar PMID:25741868
- Rnaseh2a: ISO from ClinVar PMID:17846997
- Rnaseh2b: ISO from ClinVar PMID:16845400
- Rnf2: ISO from ClinVar PMID:25741868
- Rnf43: ISO from ClinVar PMID:25741868
- Rpgrip1l: ISO from ClinVar PMID:28492532
- Rps6ka3: ISO from ClinVar PMID:10094187
- Rrm2b: ISO from CTD PMID:19138848; ISO from ClinVar PMID:25741868
- Rsph4a: ISO from ClinVar PMID:16199547
- Rspry1: ISO from ClinVar PMID:25741868
- Rtn2: ISO from ClinVar PMID:25741868
- Rusc2: ISO from ClinVar PMID:25741868
- Ryr1: ISO from ClinVar PMID:16199547
- Ryr3: ISO from ClinVar PMID:25741868
- Sacs: ISO from ClinVar PMID:18465152
- Samd9l: ISO from ClinVar PMID:25741868
- Sars2: ISO from ClinVar PMID:17576681
- Sart3: ISO from ClinVar PMID:37296101
- Satb2: ISO from ClinVar; ISO from ClinVar PMID:25356970
- Sbds: ISO from ClinVar PMID:12496757
- Scn11a: ISO from ClinVar PMID:16199547
- Scn1a: ISO from ClinVar PMID:16199547
- Scn1b: ISO from ClinVar PMID:25741868
- Scn2a: ISO from ClinVar PMID:22495306
- Scn3a (sodium channel, voltage-gated, type III, alpha): ISO from ClinVar PMID:25741868
- Scn4a: ISO from ClinVar PMID:1310898
- Scn5a: ISO from ClinVar PMID:15840476
- Scn8a: ISO from ClinVar PMID:24888894; ISO from ClinVar PMID:25741868
- Sdha: ISO from ClinVar PMID:20484225
- Selenon: ISO from ClinVar PMID:12192640
- Septin9: ISO from ClinVar PMID:16186812
- Setbp1: ISO from ClinVar PMID:20436468
- Setd1a: ISO from ClinVar PMID:25741868
- Setd2: ISO from ClinVar PMID:22495309
- Setd5: ISO from ClinVar PMID:24680889
- Sftpc: ISO from ClinVar PMID:25741868
- Sgce (sarcoglycan, epsilon): ISO from ClinVar PMID:25741868
- Sgpl1: ISO from ClinVar PMID:25741868
- Sgsh (N-sulfoglucosamine sulfohydrolase (sulfamidase)): ISO from ClinVar PMID:25741868
- Shank2: ISO from ClinVar PMID:25741868
- Shank3: ISO from ClinVar PMID:25188300
- Sim1: ISO from ClinVar PMID:25741868
- Sin3a (SIN3 transcription regulator family member A): ISO from ClinVar PMID:25741868
- Ski: ISO from ClinVar PMID:19114989
- Slc12a2 (solute carrier family 12, member 2): ISO from ClinVar PMID:25741868
- Slc12a6: ISO from ClinVar PMID:28492532
- Slc13a5: ISO from ClinVar PMID:25741868
- Slc16a2: ISO from ClinVar PMID:20083155
- Slc17a5: ISO from ClinVar PMID:24767253
- Slc18a2: ISO from ClinVar PMID:25741868
- Slc19a3 (solute carrier family 19, member 3): ISO from ClinVar PMID:23423671
- Slc1a4: ISO from ClinVar PMID:25741868
- Slc25a12: ISO from ClinVar PMID:28492532
- Slc25a26: ISO from ClinVar PMID:26522469
- Slc25a4: ISO from ClinVar PMID:25741868
- Slc25a46: ISO from ClinVar PMID:25741868
- Slc26a3: ISO from ClinVar PMID:16199547
- Slc2a1: ISO from ClinVar PMID:21555602
- Slc2a10: ISO from ClinVar PMID:17935213
- Slc35a2: ISO from ClinVar PMID:25741868
- Slc38a8: ISO from ClinVar PMID:25741868
- Slc39a8: ISO from ClinVar PMID:25741868
- Slc45a2: ISO from ClinVar PMID:14961451
- Slc52a3: ISO from ClinVar PMID:21512156
- Slc6a1: ISO from ClinVar PMID:22495306
- Slc6a3: ISO from ClinVar PMID:10889530
- Slc6a8: ISO from ClinVar PMID:11326334; ISO from ClinVar PMID:16199547
- Slc9a6: ISO from ClinVar PMID:25741868
- Smad3: ISO from ClinVar PMID:25741868
- Smad6: ISO from ClinVar PMID:25741868
- Smarca2 (SWI/SNF related BAF chromatin remodeling complex subunit ATPase 2): ISO from ClinVar PMID:16738128
- Smarca4: ISO from ClinVar PMID:23929686
- Smarcb1: ISO from ClinVar PMID:23906836
- Smc1a: ISO from ClinVar PMID:25741868
- Smn1: ISO from ClinVar PMID:17761649
- Smpd1: ISO from ClinVar PMID:12369017
- Smpd4: ISO from ClinVar PMID:25741868
- Sms: ISO from ClinVar PMID:25741868
- Snap25: ISO from ClinVar PMID:25741868
- Snx14: ISO from ClinVar PMID:25439728
- Snx27: ISO from ClinVar PMID:28492532
- Son: ISO from ClinVar PMID:25741868
- Sos1: ISO from ClinVar PMID:16267129
- Sos2: ISO from ClinVar PMID:28492532
- Sox11: ISO from ClinVar PMID:25741868
- Sox4: ISO from ClinVar PMID:25741868
- Sox5: ISO from ClinVar PMID:25741868
- Sp9: ISO from ClinVar PMID:25741868
- Spast: ISO from ClinVar PMID:11309678; ISO from ClinVar PMID:20932283
- Spg11: ISO from ClinVar PMID:18079167
- Spop: ISO from ClinVar PMID:25741868
- Sptan1: ISO from ClinVar PMID:25741868
- Sptbn1 (spectrin beta, non-erythrocytic 1): ISO from ClinVar PMID:25741868
- Sptbn4: ISO from ClinVar PMID:25741868
- Srcap: ISO from ClinVar PMID:25741868
- Srgap3: ISO from ClinVar PMID:25741868
- Srrt: ISO from ClinVar PMID:25741868
- St3gal5 (ST3 beta-galactoside alpha-2,3-sialyltransferase 5): ISO from ClinVar PMID:25741868
- Stag2: ISO from ClinVar PMID:28492532
- Sting1: ISO from ClinVar PMID:25741868
- Stra6: ISO from ClinVar PMID:19839040
- Stxbp1: ISO from ClinVar PMID:18414213; ISO from ClinVar PMID:20887364
- Sucla2: ISO from ClinVar PMID:25741868
- Suclg1: ISO from ClinVar PMID:25741868
- Suclg2: ISO from ClinVar PMID:28492532
- Sugct: ISO from ClinVar PMID:18925613
- Surf1: ISO from ClinVar PMID:10443880
- Syn1: ISO from ClinVar PMID:25741868
- Syne1: ISO from ClinVar PMID:25741868
- Syne2: ISO from ClinVar PMID:28492532
- Syt1: ISO from ClinVar PMID:25741868
- Syt2: ISO from ClinVar PMID:25192047
- Syvn1 (synovial apoptosis inhibitor 1, synoviolin): ISO from ClinVar PMID:25741868
- Tab2: ISO from ClinVar PMID:25741868
- Taok1: ISO from ClinVar PMID:25741868
- Tapt1: ISO from ClinVar PMID:25741868
- Tbc1d24: ISO from ClinVar PMID:23526554
- Tbcd: ISO from ClinVar PMID:25741868
- Tbck: ISO from ClinVar PMID:16199547
- Tbl1xr1: ISO from ClinVar PMID:35101336
- Tbp: ISO from ClinVar PMID:25741868
- Tbr1: ISO from ClinVar PMID:25741868
- Tbx19: ISO from ClinVar PMID:25741868
- Tcf12: ISO from ClinVar PMID:23354436
- Tcf20: ISO from ClinVar PMID:25741868
- Tcf4: ISO from ClinVar PMID:16199547
- Tert: ISO from ClinVar PMID:28492532
- Tet3: ISO from ClinVar PMID:25741868
- Tfg: ISO from ClinVar PMID:23479643
- Tgfbr2: ISO from ClinVar PMID:25741868
- Th (tyrosine hydroxylase): ISO from ClinVar PMID:20056467
- Tlk2: ISO from ClinVar PMID:25741868
- Tmco1: ISO from ClinVar PMID:20018682
- Tmem184b: ISO from ClinVar PMID:25741868
- Tmem67 (transmembrane protein 67): ISO from ClinVar PMID:19466712
- Tmem70: ISO from ClinVar PMID:17576681
- Tnfrsf13b: ISO from ClinVar PMID:17697196
- Tnni3: ISO from ClinVar PMID:20031618
- Tnrc6b: ISO from ClinVar PMID:25741868
- Tnxb: ISO from ClinVar PMID:11642233
- Togaram1: ISO from ClinVar PMID:32453716
- Tomm7: ISO from ClinVar; ISO from ClinVar PMID:36299998
- Tomm70a: ISO from ClinVar PMID:25741868
- Tor1a: ISO from ClinVar PMID:25741868
- Tpk1: ISO from ClinVar PMID:25741868
- Tpm2: ISO from ClinVar PMID:28492532
- Tpm3: ISO from ClinVar PMID:12467750; ISO from ClinVar PMID:25741868
- Tpp1: ISO from ClinVar PMID:10330339
- Tra2b: ISO from ClinVar PMID:25741868
- Traf3 (TNF receptor-associated factor 3): ISO from ClinVar PMID:28492532
- Traf7: ISO from ClinVar PMID:25741868
- Trappc9: ISO from ClinVar PMID:25741868
- Trim8: ISO from ClinVar PMID:25741868
- Trio: ISO from ClinVar PMID:25741868
- Triobp (TRIO and F-actin binding protein): ISO from ClinVar PMID:24033266
- Trip11: ISO from ClinVar PMID:25741868
- Trip12: ISO from ClinVar PMID:25741868
- Trmt1: ISO from ClinVar PMID:25741868
- Trmu: ISO from ClinVar PMID:19732863
- Trnt1: ISO from ClinVar PMID:28492532
- Trpm3: ISO from ClinVar PMID:25741868
- Trpm4: ISO from ClinVar PMID:21887725
- Trps1: ISO from ClinVar PMID:11112658
- Trpv4: ISO from ClinVar PMID:20037586; ISO from ClinVar PMID:20037587
- Trrap: ISO from ClinVar PMID:25741868
- Tsc2 (TSC complex subunit 2): ISO from ClinVar PMID:25741868
- Tsen54: ISO from ClinVar PMID:15109492
- Tspear: ISO from ClinVar PMID:24033266
- Ttn: ISO from ClinVar PMID:17576681
- Tuba1a: ISO from ClinVar PMID:17218254; ISO from ClinVar PMID:25741868
- Tubb2a: ISO from ClinVar PMID:25741868
- Tubb3 (tubulin, beta 3 class III): ISO from ClinVar PMID:25741868
- Tubb4b: ISO from ClinVar PMID:25741868
- Tubb5: ISO from ClinVar PMID:25741868
- Twist1: ISO from ClinVar PMID:10649491
- Tyr: ISO from ClinVar PMID:1429711
- Ube2a: ISO from ClinVar PMID:20412111; ISO from ClinVar PMID:25741868
- Ube3a: ISO from ClinVar PMID:25212744
- Ube3b: ISO from ClinVar PMID:25741868
- Ube4a: ISO from ClinVar PMID:25741868
- Ugp2: ISO from ClinVar PMID:25741868
- Umps: ISO from ClinVar PMID:25741868
- Unc45b: ISO from ClinVar PMID:12356907
- Unc80: ISO from ClinVar PMID:16199547
- Upf3b (UPF3 regulator of nonsense transcripts homolog B (yeast)): ISO from ClinVar PMID:16199547
- Ush1c: ISO from ClinVar PMID:10973247
- Ush2a: ISO from ClinVar PMID:10729113
- Usp9x: ISO from ClinVar PMID:24607389
- Vars1: ISO from ClinVar PMID:25741868
- Vars2: ISO from ClinVar PMID:12345
- Vldlr: ISO from ClinVar; ISO from ClinVar PMID:25741868
- Vps13a: ISO from ClinVar PMID:25741868
- Vps13b: ISO from ClinVar PMID:15141358
- Vps4a: ISO from ClinVar PMID:25741868
- Vrk1: ISO from ClinVar PMID:19646678
- Wac: ISO from ClinVar PMID:25741868
- Wdr20: ISO from ClinVar PMID:25741868
- Wdr37: ISO from ClinVar PMID:25741868
- Wdr44: ISO from ClinVar PMID:25741868
- Wfs1: ISO from ClinVar PMID:22662265
- Wwox: ISO from ClinVar PMID:25741868
- Yars1: ISO from ClinVar PMID:25741868
- Yars2 (tyrosyl-tRNA synthetase 2 (mitochondrial)): ISO from ClinVar PMID:25741868
- Ywhae: ISO from ClinVar PMID:25741868
- Ywhaz: ISO from ClinVar PMID:25741868
- Zbtb20: ISO from ClinVar PMID:25741868
- Zbtb47: ISO from ClinVar PMID:25741868
- Zc4h2: ISO from ClinVar PMID:25741868
- Zeb2 (zinc finger E-box binding homeobox 2): ISO from ClinVar PMID:25741868
- Zfhx3: ISO from ClinVar PMID:25741868
- Zfp142: ISO from ClinVar PMID:25741868
- Zfp292: ISO from ClinVar PMID:25741868
- Zfp592: ISO from ClinVar PMID:25741868
- Zfx: ISO from ClinVar PMID:25741868
- Zmym3 (zinc finger, MYM-type 3): ISO from ClinVar PMID:24721225
- Zmynd11: ISO from ClinVar PMID:25217958
- Zswim6: ISO from ClinVar PMID:25741868

Genes annotated directly: ISO from ClinVar (105):
- Afg2b (AFG2 AAA ATPase homolog B)
- Ank3 (ankyrin 3, epithelial)
- Ap1s2 (adaptor-related protein complex 1, sigma 2 subunit)
- Atp10b (ATPase, class V, type 10B)
- Atp2b1 (ATPase, Ca++ transporting, plasma membrane 1)
- Atxn2 (ataxin 2)
- Baz2b (bromodomain adjacent to zinc finger domain, 2B)
- Bcap31 (B cell receptor associated protein 31)
- Brpf1 (bromodomain and PHD finger containing, 1)
- Cachd1 (cache domain containing 1)
- Chd2 (chromodomain helicase DNA binding protein 2)
- Cnot3 (CCR4-NOT transcription complex, subunit 3)
- Cpt1a (carnitine palmitoyltransferase 1a, liver)
- Dhx9 (DExH-box helicase 9)
- Dmap1 (DNA methyltransferase 1-associated protein 1)
- Dse (dermatan sulfate epimerase)
- Ears2 (glutamyl-tRNA synthetase 2, mitochondrial)
- Eef2 (eukaryotic translation elongation factor 2)
- Eftud2 (elongation factor Tu GTP binding domain containing 2)
- Eif2s3x (eukaryotic translation initiation factor 2, subunit 3, structural gene X-linked)
- Eif4a2 (eukaryotic translation initiation factor 4A2)
- Eif5a (eukaryotic translation initiation factor 5A)
- Ferry3 (FERRY endosomal RAB5 effector complex subunit 3)
- Gan (giant axonal neuropathy)
- Gata2 (GATA binding protein 2)
- Gm14569 (predicted gene 14569)
- Gnai1 (G protein subunit alpha i1)
- Grin2d (glutamate receptor, ionotropic, NMDA2D (epsilon 4))
- Gys2 (glycogen synthase 2)
- Hnmt (histamine N-methyltransferase)
- Hspb1 (heat shock protein family B (small) member 1)
- Kcnk3 (potassium channel, subfamily K, member 3)
- Kcnk9 (potassium channel, subfamily K, member 9)
- Las1l (LAS1-like (S. cerevisiae))
- Lrpprc (leucine-rich PPR-motif containing)
- Macf1 (microtubule-actin crosslinking factor 1)
- Maf (MAF bZIP transcription factor)
- Mfn1 (mitofusin 1)
- Mmut (methylmalonyl-Coenzyme A mutase)
- Mpp4 (membrane protein, palmitoylated 4 (MAGUK p55 subfamily member 4))
- mt-Cytb (cytochrome b, mitochondrial)
- Muc4 (mucin 4)
- Myh15 (myosin, heavy chain 15)
- Myl10 (myosin, light chain 10, regulatory)
- Mylk (myosin, light polypeptide kinase)
- Myo3a (myosin IIIA)
- Myo9a (myosin IXa)
- Naa30 (N(alpha)-acetyltransferase 30, NatC catalytic subunit)
- Nckap1 (NCK-associated protein 1)
- Ndufa12 (NADH:ubiquinone oxidoreductase subunit A12)
- Net1 (neuroepithelial cell transforming gene 1)
- Notch3 (notch 3)
- Nrxn3 (neurexin III)
- Nsun2 (NOL1/NOP2/Sun domain family member 2)
- Ofd1 (OFD1, centriole and centriolar satellite protein)
- Oxa1l (oxidase assembly 1-like)
- Papss1 (3'-phosphoadenosine 5'-phosphosulfate synthase 1)
- Pcx (pyruvate carboxylase)
- Pde10a (phosphodiesterase 10A)
- Pdzd4 (PDZ domain containing 4)
- Phf8 (PHD finger protein 8)
- Pibf1 (progesterone immunomodulatory binding factor 1)
- Plxnb3 (plexin B3)
- Porcn (porcupine O-acyltransferase)
- Pqbp1 (polyglutamine binding protein 1)
- Prex2 (phosphatidylinositol-3,4,5-trisphosphate-dependent Rac exchange factor 2)
- Prkce (protein kinase C, epsilon)
- Prps1 (phosphoribosyl pyrophosphate synthetase 1)
- Prr12 (proline rich 12)
- Ptchd1 (patched domain containing 1)
- Pum1 (pumilio RNA-binding family member 1)
- Rad54l2 (RAD54 like 2 (S. cerevisiae))
- Ralgapa1 (Ral GTPase activating protein, alpha subunit 1)
- Rere (arginine glutamic acid dipeptide (RE) repeats)
- Rph3a (rabphilin 3A)
- Rpl10 (ribosomal protein L10)
- Rpl11 (ribosomal protein L11)
- Rps23 (ribosomal protein S23)
- Rps6kc1 (ribosomal protein S6 kinase C1)
- Rubcn (RUN domain and cysteine-rich domain containing, Beclin 1-interacting protein)
- Senp7 (SUMO1/sentrin specific peptidase 7)
- Setd1b (SET domain containing 1B)
- Sirt5 (sirtuin 5)
- Slc6a2 (solute carrier family 6 (neurotransmitter transporter, noradrenalin), member 2)
- Smarca5 (SNF2 related chromatin remodeling ATPase 5)
- Smarcc2 (SWI/SNF related BAF chromatin remodeling complex subunit C2)
- Snrnp200 (small nuclear ribonucleoprotein 200 (U5))
- Stat1 (signal transducer and activator of transcription 1)
- Sts (steroid sulfatase)
- Syt12 (synaptotagmin XII)
- Taf1 (TATA-box binding protein associated factor 1)
- Tbx1 (T-box 1)
- Tcof1 (treacle ribosome biogenesis factor 1)
- Tgfb2 (transforming growth factor, beta 2)
- Topors (topoisomerase I binding, arginine/serine-rich)
- Trmt10c (tRNA methyltransferase 10C, mitochondrial RNase P subunit)
- Tsc1 (TSC complex subunit 1)
- Tubb4a (tubulin, beta 4A class IVA)
- Usp7 (ubiquitin specific peptidase 7)
- Wdr45 (WD repeat domain 45)
- Wdr81 (WD repeat domain 81)
- Zbtb18 (zinc finger and BTB domain containing 18)
- Zdhhc9 (zinc finger, DHHC domain containing 9)
- Zfp865 (zinc finger protein 865)
- Zic1 (zinc finger protein of the cerebellum 1)

Further genes annotated to more specific terms (67):
Otud7a, Polr2a, Ctbp1, Golga2, Hdac4, Dcps, Cdk8, Fbxw7, Pigq, H4c14, Phka1, Lrrk1, Vamp2, Iars1, Ddb1, Cpsf3, Piga, Ppm1b, Ccdc88a, Pgm2l1, Ankrd44, Ccdc8, Ap1g1, Vhl, Sod1,
Pou4f1, Phkg2, Svbp, Prepl, Camkmt, Abcc9, Adarb1, Taf6, Pgbd5, Ppp1r21, Spag1, Kctd1, Sel1l, Gm24407, Spen, Tnpo2, Ntng2, Slc3a1, Cul7, Zfp407, Tbce, Tsen2, Gatm, Pkd1, Tsfm,
Fam13a, Grm7, Tcf3, Rbl2, Anapc7, Pigk, Eef1d, Filip1, Madd, BC031181, Gsx2, Phkb, Naa20, Psmb1, Wbp4, Dagla, Foxc1

Disease: Muscle Hypotonia
A diminution of the skeletal muscle tone marked by a diminished resistance to passive stretching.
Identifier: DOID:9005603
Synonyms: Decreased Muscle Tone; Flaccid Muscle Tone; Floppy Muscle; Floppy Muscles; Hypomyotonia; Hypotonia
Parent terms: is a Neuromuscular Manifestations
Child terms with annotated genes: glycogen storage disease IX (4); Allan-Herndon-Dudley syndrome (1); Birk-Barel syndrome (2); neurodevelopmental disorder with microcephaly, absent speech, and hypotonia (1); 3-M syndrome (3); hypotonia-cystinuria syndrome (4); Brunet-Wagner neurodevelopmental syndrome (1); neuronal ceroid lipofuscinosis 15 (1); ReNU syndrome (1); neurodevelopmental disorder with hypotonia, stereotypic hand movements, and impaired language (2); developmental delay, hypotonia, and impaired language (1); neurodevelopmental disorder with hypotonia, language delay, and skeletal defects with or without seizures (2); intellectual disability and myopathy syndrome (1); Ferguson-Bonni neurodevelopmental syndrome (1); neurodevelopmental disorder with seizures, hypotonia, and variable spasticity (1); neurodevelopmental disorder with hypotonia, poor growth, dysmorphic facies, and agammaglobulinemia (1); neurodevelopmental disorder with thin corpus callosum, hypotonia, and absent language (1); multiple congenital anomalies-hypotonia-seizures syndrome (4); congenital limbs-face contractures-hypotonia-developmental delay syndrome (2); osteosclerotic metaphyseal dysplasia (1); DeSanto-Shinawi syndrome (1); hypotonia, ataxia, and delayed development syndrome (1); autosomal recessive intellectual developmental disorder 73 (1); intellectual developmental disorder with hypotonia, impaired speech, and dysmorphic facies (1); neonatal lethal pontocerebellar hypoplasia, hypotonia, and respiratory insufficiency syndrome (1); Joubert syndrome 10 (3); Joubert syndrome 3 (1); Joubert syndrome 5 (1); fumarase deficiency (1); combined oxidative phosphorylation deficiency 3 (1); scalp-ear-nipple syndrome (1); Cohen syndrome (2); FG syndrome (3); De Hauwere syndrome (2); NEURODEVELOPMENTAL DISORDER WITH HYPOTONIA, SEIZURES, AND ABSENT LANGUAGE (3); SPASTIC TETRAPLEGIA AND AXIAL HYPOTONIA, PROGRESSIVE (1); USMANI-RIAZUDDIN SYNDROME, AUTOSOMAL DOMINANT (1); NEURODEVELOPMENTAL DISORDER WITH HYPOTONIA AND VARIABLE INTELLECTUAL AND BEHAVIORAL ABNORMALITIES (3); Neurodevelopmental Disorder with Hypotonia and Cerebellar Atrophy, with or without Seizures (1); NEURODEVELOPMENTAL DISORDER WITH HYPOTONIA AND DYSMORPHIC FACIES (1); Infantile Hypotonia with Psychomotor Retardation (4); NEURODEVELOPMENTAL DISORDER WITH HYPOTONIA, NEONATAL RESPIRATORY INSUFFICIENCY, AND THERMODYSREGULATION (1); INTELLECTUAL DEVELOPMENTAL DISORDER WITH HYPOTONIA AND BEHAVIORAL ABNORMALITIES (1); Developmental Delay with Hypotonia, Myopathy, and Brain Abnormalities (1); GROWTH RETARDATION, INTELLECTUAL DEVELOPMENTAL DISORDER, HYPOTONIA, AND HEPATOPATHY (1); NEURODEVELOPMENTAL DISORDER WITH HYPOTONIA, IMPAIRED SPEECH, AND BEHAVIORAL ABNORMALITIES (1); NEURODEVELOPMENTAL DISORDER WITH MICROCEPHALY, HYPOTONIA, AND ABSENT LANGUAGE (1); NEURODEVELOPMENTAL DISORDER WITH HYPOTONIA, FACIAL DYSMORPHISM, AND BRAIN ABNORMALITIES (1); Neurodevelopmental Disorder with Impaired Intellectual Development, Hypotonia, and Ataxia (1); SHORT STATURE, IMPAIRED INTELLECTUAL DEVELOPMENT, MICROCEPHALY, HYPOTONIA, AND OCULAR ANOMALIES (1); Al-Raqad Syndrome (1); Glycosylphosphatidylinositol Biosynthesis Defect 25 (1); Au-Kline Syndrome (4); Neurodevelopmental Disorder with Hypotonia, Dysmorphic Facies, and Skin Abnormalities (1); DEVELOPMENTAL DELAY, HYPOTONIA, MUSCULOSKELETAL DEFECTS, AND BEHAVIORAL ABNORMALITIES (1); NEURODEVELOPMENTAL DISORDER WITH HYPOTONIA AND GROSS MOTOR AND SPEECH DELAY (1); Snijders Blok-Fisher Syndrome (1); WHITE-KERNOHAN SYNDROME (1); Alazami-Yuan Syndrome (1); NEURODEVELOPMENTAL DISORDER WITH DYSMORPHIC FACIES, IMPAIRED SPEECH, AND HYPOTONIA (1)
